phosphofructokinase activity (GO:0008443)
Danio rerio, FishEnrichr library GO Molecular Function 2018

Set type: genes annotated to a Gene Ontology molecular function

Genes (13):
pfkfb1 pfkfb2a pfkfb2b pfkfb3 pfkfb4a pfkfb4b pfkla pfklb pfkma pfkmb pfkpa pfkpb si:dkey-96f10
